WP523 Regulation of Actin Cytoskeleton
Mus musculus, miEAA, miRWalk Pathways mature

microRNAs (41):
- mmu-miR-758-3p
- mmu-miR-181a-5p
- mmu-miR-24-3p
- mmu-miR-19b-3p
- mmu-miR-31-5p
- mmu-miR-136-5p
- mmu-miR-301b-3p
- mmu-miR-126a-3p
- mmu-miR-34b-5p
- mmu-miR-148a-3p
- mmu-miR-425-5p
- mmu-mir-137
- mmu-miR-133a-3p
- mmu-miR-7b-5p
- mmu-miR-219a-5p
- mmu-miR-26a-5p
- mmu-miR-297a-5p
- mmu-miR-883a-5p
- mmu-miR-17-5p
- mmu-miR-1a-3p
- mmu-miR-541-5p
- mmu-miR-511-3p
- mmu-miR-155-5p
- mmu-miR-362-5p
- mmu-miR-324-3p
- mmu-miR-9-5p
- mmu-miR-150-5p
- mmu-miR-149-5p
- mmu-miR-340-5p
- mmu-miR-15a-5p
- mmu-miR-124-3p
- mmu-miR-133a-5p
- mmu-miR-34a-5p
- mmu-miR-134-5p
- mmu-miR-223-3p
- mmu-miR-190a-5p
- mmu-let-7b-5p
- mmu-miR-30a-5p
- mmu-mir-29a
- mmu-miR-22-3p
- mmu-miR-30e-5p
